nandrolone
Homo sapiens, DSigDB

Evidence: PubChem bioassay activity

Targets (4):
- AR (androgen receptor): Potency 0.0002 uM; Potency 0.0003 uM; Ratio Potency (uM) 0.00165644 uM; Ratio Potency (uM) 0.00189959 uM
- ESR1 (estrogen receptor 1): Potency 0.0596 uM; Potency 0.1059 uM; Potency 0.1077 uM; Potency 0.2431 uM
- NFE2L2 (NFE2 like bZIP transcription factor 2): Ratio Potency (uM) 28.1148 uM; Potency 34.0619 uM
- NR3C1 (nuclear receptor subfamily 3 group C member 1): Potency 3.0107 uM; Potency 4.2527 uM; Potency 6.8524 uM
